Organism: Rattus norvegicus
Source: Reactome, Enrichment Map gene sets
Note: members projected from human orthologs

Genes (10):
Arhgef11, Arhgef12, Erbb2, Plxnb1, Rhoa, Rhob, Rnd1, Rock1, Rock2, Sema4d

Pathway: Sema4D induced cell migration and growth-cone collapse
Identifier: R-RNO-416572.1
